Organism: Mus musculus
Source: TFLink, small-scale evidence

Targets (3):
- Nkx2-1 (NK2 homeobox 1): inferred by curator [TRRUST]; PMID 29087512, 18239190
- Scgb1a1 (secretoglobin, family 1A, member 1): inferred by curator [TRRUST]; PMID 20553735, 11358962, 29087512
- Sftpc (surfactant associated protein C): inferred by curator [TRRUST]; PMID 20553735, 29087512, 18239190

Transcription factor: Foxp2 (forkhead box P2)
